# HS578T

Organism: Homo sapiens
Source: Harmonizome dataset DepMap CRISPR Gene Dependency
Set type: cell line
Association: gene-cell line associations by sensitivity of cell line to gene knockdown
Measurement: relative cell proliferation

Genes (229):
FAM3D, SLC11A1, KRTAP6-1, NPR1, HRAS, FOXC2, P2RY1, PIK3R1, DDR2, SLC25A45, PRDM8, APBB2, HSPB7, TRERF1, PDGFRB, LRP1, CES3, TNNI1, PF4V1, CANX, OR1M1, XAF1, FOXP1, GJA1, MTHFD2L,
DCLK2, DCAF8L1, TMEM47, DNAAF2, UBALD1, EDN1, IGFL2, SLC25A48, KYAT1, LCE6A, CIMIP2C, ZNF599, NIF3L1, KIAA1549L, DEFB114, KLF11, OR6C70, FAM186B, ANKRD24, ASAP3, PPTC7, PCDHA1, PRKN, ITGAM, SWI5,
FKTN, OR7E24, TSPEAR, KCTD14, SLC26A11, CTHRC1, CIB4, PHYHD1, APLNR, OR51I2, ITGA8, GMEB2, TNFSF14, TMBIM1, TEP1, LIN28A, BOD1L2, SEPTIN12, PTRH1, USHBP1, APOOL, ARHGEF19, KLK7, FOSB, OR8K1,
LAT2, IDH1, TVP23A, KDM5B, SLC26A7, NBL1, CRYGC, NELL2, NABP2, PLAA, BAMBI, DEFB1, ORC2, MYL9, IHH, PDIA3, IGSF21, MARCKSL1, DAG1, SLC51B, TJP3, NAT2, SLC45A2, CENPU, LDLR,
NEFM, P2RX7, WASHC2C, MYO9A, ZBTB39, PROB1, RXFP3, SEC24D, CALML4, ZBED3, OR4M1, GSN, CALCB, EXOC3L1, MYO1D, IL13, HS2ST1, SPINK8, ZNF543, KRTAP4-4, OR6V1, GPR161, PDGFRA, TRIP12, HADH,
R3HCC1, PRKACA, CIBAR2, OR5P2, MBNL1, TRAM1L1, FAM131C, ATMIN, PLSCR2, PSKH2, HDAC1, LARGE2, UIMC1, OR14J1, LRRC46, IKBIP, BICDL2, TBC1D22A, FBLN2, RASSF4, NKAPL, NUDT10, ABCC9, TBC1D28, CAPN3,
TMEM125, PLEKHM3, BAZ1B, HECTD1, TNN, C1orf226, FAAP24, PGCKA1, SYCE2, JADE3, RILPL1, MORN5, SRSF4, TK2, SMKR1, TAC3, MORN3, CHRM2, NPPC, OR56A1, PHACTR2, HOGA1, OR52N1, CAPG, SNED1,
CXCL12, LRRC59, ABLIM3, TGM3, MYBPHL, PROSER1, NAALADL1, PAK1, POLE4, CCL26, FAM53C, ZBTB40, PTX4, PRLH, SLC25A28, MTF2, TLE5, UBL4B, AHNAK, MTTP, KCNK16, SLC12A3, JAZF1, C1orf216, PHF8,
BBC3, KLHDC1, DSCC1, HNRNPA3, OR2G3, RNF113B, OR4X1, UQCC1, CHRND, EIF4EBP3, CDC42BPG, SLCO1C1, FOXL1, PAQR4, NOS1AP, ESYT1, ARHGAP12, NEUROD4, COL4A3, HDLBP, USP17L13, AKT1, SAMD14, CLDN9, PGGHG,
MMP1, RIN2, OR2A12, BSN

Link: https://depmap.org/portal/cell_line/ACH-000148
